Organism: Homo sapiens
Source: ChEA3 tissue library, retina
Content: genes co-expressed with the factor in samples of this tissue

Co-expressed genes (300):
SYCE1L, PPT2, RP11-154D6.2, NTM, VIPR1, KRT17P1, KLHDC9, OPN4, NPM1P40, CTXN2, SNX27, SLC4A1, SCN4B, PER2, ZBTB7C, ATP2B3, SPTBN4, GSTM5, CACNA1I, HS3ST1, SYN1, AC006509.7, CFAP65, MTND1P23, TMEM74B,
TRAJ22, ZMAT4, PRMT8, OR7E47P, UST, KCNC1, FGF23, MYOM2, Z97634.3, GRID1, LILRA4, PIWIL1, CABP1, KRT16P2, DHRS11, RP11-822E23.6, DUX4L25, CLEC3B, RESP18, ASCL4, KCNT1, CTTNBP2, AL121578.7, CNNM2, OR7E11P,
GRIN2C, GRM4, SELENOV, KRT40, TTBK1, LL0XNC01-16G2.1, CRTC1, SLC5A7, CHRNA2, VMA22, RP11-325O24.5, GSG1L, ZNF804B, RPS3AP46, U2AF1L4, ABI3, HS3ST2, HTATSF1P1, SOX18, SATL1, HIRIP3, ARHGAP44, USP17L27, USP17L28, USP17L29,
USP17L30, TREM2, AGGF1P1, GGT4P, IGKV1OR2-118, RP11-730A19.9, OR2L13, DAB1, FABP9, FCGR1A, MAPDA, MTATP6P1, KCNJ3, H2BW1, KRTAP10-5, C4orf50, SLC2A9, CDHR2, RP1-144C9.2, GJA10, FNDC7, OTOG, TECTB, SNAI1P1, SLC6A1,
VN2R17P, KNCN, CHRND, KCNJ9, MECR, HTR1E, OR4C11, PARP11, RP11-613H2.1, RAB37, DUX4L13, RP11-265D19.7, PTPN20CP, EPN3, REG1A, LCMT2, PPM1J, GZMB, GRIP2, NYAP2, CTD-2062F14.2, BEAN1, IGHV3-11, FAM27D1, NCOR1P3,
MTND2P28, CRIPTOP7, VN1R2, PRRT1, SRCIN1, PCP4L1, GABRA6, CNTNAP5, RASAL3, CCR6, AC007204.3, RP11-481A20.10, FAM182B, DNM1P50, RP11-555K2.2, MINAR2, FOLH1, RFFL, CTBP2P4, RP11-787P24.4, RP11-157L3.6, GRM5, OR1H1P, DUX4L45, ANO3,
RP11-1109M24.7, GPR12, RPF2P2, SPINK8, IQCH, ACTR3B, TMEM138, RP11-179A10.2, AKR1C6P, USP17L17, OR4C3, NMS, RP11-566K19.5, IGLJ1, GAL3ST1, TSKS, PBLD, CACYBPP1, TRIM64, IGKJ5, CCDC40, SYNE4, KRTAP5-3, HBG1, MYO5B,
RP11-12A20.6, NOS2P1, IGLVIV-66-1, TMPRSS11GP, SLC2AXP1, LLNLR-304A6.2, C3orf86P, NR1D1, ZNF835, SP7, MC5R, CEACAM21, DPY19L1P2, TERF2, AC136616.1, TSBP1, THAP8, CDCA4P4, CIAPIN1P, PHACTR2P1, BAK1P1, IGKV1D-32, B3GALT4, FAM90A17, FCRL4,
MAGEA9B, SLITRK3, RP1-228P16.7, RP11-343B22.2, ARL2BPP6, COX5BP3, AC004019.10, RPS27P5, FCRL6, AC072061.2, OR6X1, ACTR3BP3, RP11-104C4.2, SOHLH1, SLC28A1, TPSD1, RP11-350G24.2, RP11-56P9.4, ALG1L8P, RP11-347H15.5, SETP11, PRSS29P, GPR174, OR5H8, AIF1,
RP11-216M21.1, RP13-577H12.3, TRBV5-8, XRCC6P4, OR4B2P, OR2L3, RP11-216M21.4, RP13-157F18.2, VN1R4, SNRPGP12, AKR1B1P6, AP000361.2, GAGE2A, CDR1, RP11-88E18.1, RP11-10L12.1, RP11-547M24.1, REXO1L8P, GRID2, RP11-132E11.3, RP11-477J21.2, IGBP1P5, MTND3P5, OR4A41P, SLC9A3P2,
RP11-613F22.7, CMB9-14B22.1, CBY2, API5P2, IL17A, OR2S1P, ATP8A2P3, RP11-298E10.1, CTD-2353N24.1, OR55B1P, SSX13P, OR10G1P, CALHM1, CLDN25, TCP11X1, IGKV1-17, DNAJA1P6, AC018512.1, ADAM6, ARL2BPP7, AP000593.6, RP3-455H14.1, RP11-397G17.1, CTC-280C13.1, ADAM20P3,
MAPRE1P3, RP11-777B9.1, SOFU1, MARK2P11, GATA1, RP5-964H19.2, TRBV9, FABP12P1, AL662852.1, AL929561.1, BX248413.1, CR388407.1, CR547123.1, CR933783.1, CTD-2319I12.9, RP11-101K23.1, RPSAP34, RP11-169K19.1, RP4-742C19.12, DPH3P2, FKBP4P2, RP11-459O16.7, ZNF688, AC007238.1, OR10J1

Transcription factor: NEUROD2 (neuronal differentiation 2)
